Atrioventricular Septal Defect
Homo sapiens, Harmonizome dataset DisGeNET Gene-Disease Associations

A congenital heart septal defect characterized by an abnormal or inadequate fusion of the superior and inferior endocardial cushions with the mid portion of the atrial septum and the muscular portion of the ventricular septum, thus allowing extra blood to circulate the lungs. (Human Disease Ontology, DOID_0050651)

Link: https://www.disgenet.org/browser/0/1/0/C1389018
Set type: disease
Association: gene-disease associations curated from genetic association studies
Measurement: genetic association by data aggregation from genome-wide association and other genetic association studies

Genes (56):
ACE, ACVR1, ANKRD11, AUTS2, BAZ2B, BMP2, BMP4, CASP3, CDC45, CEMIP2, CHD7, CHDH, CRELD1, ETV5, FOXP1, GATA1, GATA4, GATA6, GDF1, GJA1, HAND2, HDAC8, HEY2, HYLS1, IFT172,
IFT27, IL1B, INTU, MDM4, MED12, MTR, MYL7, NEXMIF, NFATC1, NKX2-5, NKX2-6, NPNT, PITX2, PTPN11, PUF60, RBM24, RUNX2, SALL4, SLC19A1, SMARCA4, SMARCAL1, SNAI1, SOX9, TAMM41, TBX1,
TBX2, TBX5, TFAP2B, TRIO, WDPCP, ZIC3
